Gene set: nci-h226br cell
Species: Homo sapiens
Database: Harmonizome dataset TISSUES Text-mining Tissue Protein Expression Evidence Scores
Description: The H226Br cell line is a variant of the NCI-H226 cell line derived from a brain metastasis in a nu/nu mouse. (BRENDA Tissue and Enzyme Source Ontology, BTO_0000171)
Set type: tissue
Association: protein-tissue associations from automated text-mining of biomedical literature
Measurement: association by text-mining

Genes (308):
GCG, PYY, GPR119, GLP1R, DPP4, GPBAR1, SCP2, DHDH, GIP, INS, CDH1, NECTIN1, CD40, AFDN, GLP2R, CD40LG, NR3C1, PCSK1, WNT3A, STC1, CDH11, ICAM1, FFAR2, CD4, FFAR4,
JUP, ADCY2, B4GALT7, HLA-A, CDH2, TAS2R9, LPO, SST, TCF7L2, CD58, CHST11, GNAT3, CTNNB1, HLA-B, CD80, ST6GALNAC3, PCSK2, RNASEH2A, SCGB1D2, PVR, CCK, GRP, IL2, HSP90AA1, LYZ,
PPY, IFNA1, ALB, DSG3, RAPGEF4, AXIN1, HPRT1, GHRL, HMGCR, SCARF1, ADRB2, B2M, A4GALT, PNO1, TJP1, TNF, ACTG1, THY1, MGAM, CSGALNACT2, DSG1, NGF, FKBP4, IFNB1, SLC25A18,
LPAR5, ICAM2, MYOM3, CCDC88C, NKAIN2, POPDC1, FN1, GNA15, DVL1, GNA11, ICAM4, DNAH8, ACTB, CD44, CD3D, ACAA1, RNASEL, CSF1, GPRC6A, FFAR1, TCF7, ACP3, HSPA4, CHRM3, ACAA2,
GCGR, SELE, CD99L2, SELL, AVIL, MARS2, NCAM1, IGLV3-19, IL3, CDH4, GOT2, NTS, PDE12, GAST, CD5, BNIPL, HLA-DRB4, CD2, WDR13, IGIP, PRTG, IFNA6, DSP, ST6GALNAC5, MDK,
FTH1, WDR11, PPID, ADGRG6, APRT, PTPRG, ITGB2, ITGAL, CADM1, FZD5, FAS, TFRC, BHMT2, AP1S1, PTPN1, PCDH19, IFNG, NPY, KCNA5, POMC, PAX4, IGSF5, TPI1, MRAP, PNMA6A,
DNASE1, SENP3, CDH5, FTL, IL4, FKBP5, LHCGR, SFRP2, GP9, SCGB1D1, NTPCR, NEUROD1, NR1H4, AK2, CASD1, TSHB, GIPR, PCDH12, AMOTL1, PRAMEF20, GCK, ECI2, NRCAM, IFNA4, CD8A,
FFAR3, RSPO3, AKT1, H3C7, H3C12, H3C8, H3C11, H3C4, HDLBP, H3C2, EIF4B, NEUROG3, CENPV, ALPG, CD9, ALPL, ALPP, CHSY1, ERVW-1, CSF2, EMB, OCLN, MC4R, SLC2A2, SLC10A3,
HLA-G, NCKAP1, EPCAM, CREB1, H3C6, NECTIN2, PLIN2, HBA1, CHGA, PAX6, IGF2R, H3C3, H3C10, KCNB1, LCTL, GUSB, CFTR, CSAG3, CSAG2, CASR, PCDH7, H3C1, HBA2, FLII, PDCD2,
SFRP1, CD8B, IL2RA, ACKR1, PNP, IGLV5-48, CDC42, DBN1, C2, OPTC, HLA-E, STX5, VAMP4, RXFP4, INSL5, LARGE2, CROCC, PLK2, FOS, JAML, GSK3B, PCDH11Y, CPE, CALM3, CALM2,
CALM1, CD38, IRS2, PIGG, PNMA2, PAQR7, PCDH11X, TAS2R38, HLA-DQB1, MCAM, HLA-DPB1, CD72, FRAT1, BTNL2, KIF20A, GPR176, ADK, HLA-DRB1, ITGA2, IQGAP1, B4GALT6, DSC3, GSTM1, GUK1, FAF1,
HLA-DRB5, TMPRSS13, TSHR, TPGS2, RAPGEF2, PARD6A, ADA, CTSD, RBMS2, LPP, VCL, EPRS1, HBEGF, SPTA1, LIG1, PCDH1, IFNA21, TOM1, SLC3A2, ESR1, BNIP2, FSHR, KTN1, ANOS1, AP1M2,
RAB13, CAMLG, MBP, WNT1, DLAT, CFH, HMGCL, IFNA17
